(R)Tulobuterol
Homo sapiens, Probes & Drugs

Targets (4):
- HIF1A (hypoxia inducible factor 1 subunit alpha): biochemical pActivity 8.49
- CHRM1 (cholinergic receptor muscarinic 1): biochemical pActivity 4.7
- NFKB1 (nuclear factor kappa B subunit 1): biochemical pActivity 8.3
- CYP2D6 (cytochrome P450 family 2 subfamily D member 6 (gene/pseudogene)): biochemical pActivity 4.5
